leukotriene signaling pathway
Bos taurus, Gene Ontology annotations

A G protein-coupled receptor signaling pathway initiated by leukotriene binding to its receptor on the surface of a target cell, and ending with the regulation of a downstream cellular process.

Identifier: GO:0061737
Parent terms: is a G protein-coupled receptor signaling pathway
Aspect: biological process
Evidence codes: IEA electronic annotation

Genes annotated directly: involved in, IEA (5):
- RGS1 (regulator of G protein signaling 1)
- CYSLTR1 (cysteinyl leukotriene receptor 1)
- LTB4R (leukotriene B4 receptor)
- LTB4R2 (leukotriene B4 receptor 2)
- CYSLTR2 (cysteinyl leukotriene receptor 2)
